regulation of synapse structural plasticity
Rattus norvegicus, Gene Ontology annotations

Any process that modulates the frequency, rate or extent of synapse structural plasticity. Synapse structural plasticity is a type of cytoskeletal remodeling; this remodeling is induced by stimuli that can lead to long term potentiation and it can be activity-dependent or -independent. Examples of cytoskeletal changes include the formation of new spines and increase in spine size; this can be accompanied by the insertion of greater numbers of glutamate (or other neurotransmitter) receptors into the post-synaptic membrane.

Identifier: GO:0051823
Synonyms: regulation of synaptic structural plasticity
Parent terms: is a regulation of synapse organization
Child terms with annotated genes: positive regulation of synapse structural plasticity (4)
Aspect: biological process
Evidence codes: IDA direct assay; IMP mutant phenotype; ISO sequence orthology

Genes annotated directly (6):
- Chrna7 (cholinergic receptor nicotinic alpha 7 subunit): involved in, ISO
- Dmpk (DM1 protein kinase): involved in, ISO
- Ctnna2 (catenin alpha 2): involved in, ISO
- Drd2 (dopamine receptor D2): involved in, IDA PMID:22216301
- Ppp1r9a (protein phosphatase 1, regulatory subunit 9A): involved in, IMP PMID:15473970
- Ncan (neurocan): acts upstream of or within, ISO

Further genes annotated to more specific terms (4):
- Shank3 (SH3 and multiple ankyrin repeat domains 3)
- Cdc42 (cell division cycle 42)
- Frmpd4 (FERM and PDZ domain containing 4)
- Camk1 (calcium/calmodulin-dependent protein kinase I)
